Cell type: Myeloid cells, Pancreas
Species: Mus musculus
Database: singleCellBase
Subtypes: Myeloid-derived suppressor cells (mdsc); MMDSCs; GMDSCs; MDSCs
Papers: PD-L1 engagement on T cells promotes self-tolerance and suppression of neighboring macrophages and effector T cells in cancer | CCL5 mediates CD40-driven CD4+ T cell tumor infiltration and immunity | The Gustatory Sensory G-Protein GNAT3 Suppresses Pancreatic Cancer Progression in Mouse | Single-Cell RNA Sequencing Reveals Stromal Evolution into LRRC15+ Myofibroblasts as a Determinant of Patient Response to Cancer Immunotherapy | Regulatory T cell depletion alters the tumor microenvironment and accelerates pancreatic carcinogenesis
Tissue: Pancreas

Markers, PMID 32142650 (5):
Arg2 Cd177 Cxcr2 Itgamhi Mmp8

Markers, PMID 32324594 (3):
Il1b, Il1r2, Mmp9

Markers, PMID 32324594 (3):
Retnlg Osm Wfdc17

Markers, PMID 32882403 (4):
Cxcr2, Itgam, Ptprc, Cd14

Markers, PMID 31699795 (2):
C1gb, Csf1r

Markers, PMID 31911451 (5):
Cd14, Fcgr3, Itgam, Ly6g, S100a8
